RAD21 (RAD21 cohesin complex component) (part 7 of 14)
Homo sapiens, GTRD 20.06

Method: at least one ChIP-seq meta-cluster of the factor in the promoter, -1000 to +100 bp from the transcription start site

Bound genes, continued:
ENSG00000283277, SSR4, ENSG00000277828, URB1, LOC105379051, AC026780.2, HSBP1L1, DCAF16, DCUN1D3, KCNK18, POLR2J2-UPK3BL1, IL13RA2, AC079949.1, ENSG00000238286, FIGNL1, ENSG00000278991, AL353732.1, CNNM2, KCNJ8, ENSG00000229593, LOC124900237, KATNB1, TACO1, NRIP3-DT, LPCAT3,
AHCY, MRPS6, ENSG00000232503, ARSA, CAB39L, LINC01738, PRKCH, RNU6-1304P, AC012557.1, AC021188.1, ENSG00000227660, AC006003.1, RN7SKP57, ENSG00000214825, CISD2, SINHCAF, RIMOC1, LINC02535, NAALADL2, AC006482.1, TXNDC17, PLEKHA7, AC107074.1, SCRG1, AL133387.2,
MFAP3, AL356489.1, LINC00189, RNU7-188P, ENSG00000268849, LINC02665, ZNF557, STK3, ENSG00000183929, LIN28B-AS1, PDHX, ENSG00000204031, LARP1BP2, AP003119.1, ANKRD33BP1, NKAP, SNHG25, ENSG00000240006, MTCO2P32, IPO11, CILP2, CA1, FDPS, ZNF563, OR7E2P,
LINC01998, ENSG00000215589, AC106864.1, CA13, KDR, ENSG00000269961, CEP55, ENSG00000176378, FBXO4, RNU6-763P, CRAT, AL118522.1, ENSG00000267628, TMEM217, RNA5SP349, SLC66A3, ENSG00000270966, PPP1R12A-AS1, ENSG00000215165, ENSG00000223896, ZKSCAN4, CC2D2A, ENSG00000255734, SYTL5, ZNF20,
AC118755.1, RBPMS, ENSG00000278589, LINC01679, AC061975.7, RNA5SP41, ENSG00000276418, GATAD2B, MASTL, AC010463.3, BRMS1L, RNU6-1131P, ENSG00000258608, ENSG00000244159, ENSG00000199218, CXCR5, AC010201.1, AL450469.1, ENSG00000237490, ADGRA1, SSMEM1, ZNF223, CAMK2N2, EIF2AP1, CDNF,
AC104534.1, BTD, COA6, AQP2, DNMT3A, PNO1, MIR6763, ENSG00000178882, ENSG00000251463, RNU6-342P, DUSP11, AC012676.3, SLC38A12, OTOP2, ENSG00000262691, CLDN10, KDM1B, MTCO1P12, MTARC2, ZBED5, ENSG00000228293, MT-ND6, CIMIP6, TMEM60, HLA-DMB,
ENSG00000251682, TRIM44, AC009720.1, ENSG00000204060, CHERP, TRPC7-AS2, DESI2, PTCD1, LINC00939, TACSTD2, MIR6842, GADD45GIP1, LCE1B, ASXL2, OR4H12P, RNU6-150P, SERPIND1, PHF23, DNAAF5, IRX4, SLC26A8, ZC3H7B, NOL7, LOC105370921, CCL27,
MAN2B1, TMBIM4, RPS15AP15, PSMG2, LOC100420386, HOXD8, ENSG00000265916, ENSG00000283016, AOPEP, SUGCT-AS1, VTN, ACTR10, NAA40, KDM5C, DAGLA, PNPLA1, BX322234.2, NPEPPSP1, ENSG00000273341, LINC02458, ENSG00000255010, ENSG00000255182, TREML4, HTD2, ENSG00000271526,
LOC105374943, GNAQ, CA3, KMT5A, ENSG00000267001, SLC7A5, LINC02727, RPA1, ENSG00000279747, SH3BP2, RNVU1-26, ENSG00000274647, DYNLRB2, ZNF236, SYT17, WFDC12, AC022098.4, LINC01317, AC024559.1, H2AJ, LINC01734, ENSG00000271027, LMO4, ACP1, AC009902.3,
ENSG00000255443, ENSG00000255369, ENSG00000279785, GOT1-DT, HMGN5, LSM14A, AC092718.5, TTI2, GTF2B, AL035425.3, SLC25A51P2, RPL12P6, ENSG00000258215, PXMP2, LOC124900561, NCR3, IFITM3, ENSG00000236816, GATD1, TSPAN18-AS1, MTCO2P25, MAP1LC3B2, LINC02331, CEP120, COG4,
ENSG00000259489, ENSG00000253959, AC005330.1, PAQR7, AC009108.3, AC092168.2, LOC100421273, ATP11C, PROSER1, PLAC9P1, AL050338.1, ENSG00000214826, MOCS2-DT, SCGB2A1, ENSG00000259357, ENSG00000224318, ENSG00000224448, NUDCD3, TUSC1, ENSG00000260602, ENSG00000249852, NDUFB6, RNU6-601P, ENSG00000275956, WASIR2,
RPS8P7, SEMA4B, ATP6V1F, XAF1, ENSG00000260661, RASL11B, AP000640.1, TRAF1, SERPINF2, SNCAIP-AS3, AC064807.3, RUNDC3A, DNAJB5-DT, AP001011.1, ZNF17, ENSG00000250869, GRASLND, ACTA2-AS1, MIR4439, STK11IP, ENSG00000270764, TENT5A, RPL9P14, LINC02048, MIR8073,
DUSP8, COX10, KLHL33, AL162431.1, ENSG00000235555, AC010504.1, GPS2P2, LOC101927692, RAB3A, C1orf94, RPS27AP12, AC102953.2, YWHAEP4, PTX4, CEACAM1, LOC101928087, ENSG00000237931, GPR156, SCARB1, ENSG00000270578, H2BC20P, VPS37A, AC009509.4, GCSH, AC099567.1,
ENSG00000257327, CYB5D2, CCNI, RNU6-1176P, ENSG00000226005, GTF2H5, ENSG00000256035, ENSG00000224933, ISCA2, HEXB, IRX5, RB1-DT, SIRPA, ENSG00000225938, NASP, ENSG00000280067, FBRSL1, ENSG00000234338, NOAZFP, ENSG00000226773, FOLR1, ENSG00000253049, ENSG00000279533, RPL12P7, LNX1,
RBM11, LINC00051, PITX3, LMF1, TMSB4X, AC026202.2, ENSG00000232727, MMD, NHERF1, FGF21, ENSG00000233381, B4GALNT3, MAP2, ENSG00000279672, LOC100422641, RNU6-841P, RPP38, MIR941-3, DPPA4P2, RNU6-822P, AC091946.1, RNF6, MRPL50, ENSG00000266479, STARD3NL,
ENSG00000271423, SLFN5, RN7SL185P, RN7SL822P, MCPH1, ENSG00000226133, ENSG00000274173, NBPF19, DNAJB9, ENSG00000277957, TSPAN4, ENSG00000214549, AC079760.1, ENSG00000231625, UQCRC1, RPL21, LVRN, AC012307.1, ENSG00000204434, COL14A1, TEX28, KLF3, OTULINL, NAA60, ENSG00000253413,
NUDT8, FOXA3, CCDC127, HISLA, MIRLET7A2, ADARB2-AS1, NPTN-IT1, SNORD71, DHRS4L2, ENSG00000214999, ENSG00000249649, LINC02097, ATP5MC1, ENSG00000237274, GPR87, G2E3, LOC105379327, AC005041.3, ADH5P2, SUPT5H, AC007922.1, LOC100421622, RAB25, SERPINI1, ENSG00000178654,
ENSG00000254244, ENSG00000215288, RRM1, NCBP2AS2, AL161785.2, MAP6, ABCA9-AS1, AL591742.2, CENPW, AP001267.1, CSF2RB, C8orf48, MIR3619, C2orf69, PCM1, MTND1P26, MMP24OS, KIAA0319, ENSG00000253329, ENSG00000223976, LINC01629, AC023813.4, ENSG00000214904, DNM1P49, RPL27AP5,
ENSG00000227073, KRTAP19-3, GPRASP2, MPZ, ENSG00000261635, RPS15AP1, ERCC6L2-AS1, HMGN3-AS1, ENSG00000213117, SRP14, IDUA, FAM3C, KLHDC4, RASSF5, UBE4A, ZFAND2A-DT, RN7SKP218, THUMPD3, LINC02539, ENSG00000226263, C12orf60, RNA5SP120, AC138956.2, FLJ30679, ENSG00000283553,
INPPL1, ALX1, LINC00293, CTR9, MKLN1, AC011518.1, OGT, ENSG00000279502, AC244517.11, RUFY3, PTP4A3, ENSG00000223118, FBXL8, ENSG00000235438, MIR6783, RRP9, ENSG00000280120, EXOC5P1, AL117378.2, CEMIP2, ENSG00000231378, ENSG00000226212, MIR6811, SLBP, LINC02244,
AC015712.1, SOCS5P4, MIA, CCL4L2, ZNF225, RNF103, SLC31A1, ENSG00000279122, RPS15P1, MIR4522, FAM163B, DSCR8, AC010531.5, MCPH1-DT, LOC105374974, MINDY2, ENSG00000283663, AC027287.2, USP46-DT, SEC14L4, TSSK3, RN7SL3, TMEM214, LINC01117, KCTD12,
INHBE, SLC4A11, PRO1804, RNU4-50P, TRAK2, LINC01972, WNT5A, ENSG00000270469, ENSG00000266304, PAMR1, AC093010.2, CBFB, ENSG00000257951, ZDHHC6, BFSP2-AS1, SLC39A10, SLC27A1, AC005609.2, AL137071.1, RFKP3, UBAC2-AS1, AC078789.1, ENSG00000249421, EAF1, DEFB114,
YWHAH-AS1, ENSG00000235289, LINC02620, LINC00670, ENSG00000258538, MAGEA10, ENSG00000198618, RNU5A-7P, LRRC3-DT, IGLV3-21, STAG1, ITGAE, ENSG00000225386, AC128709.1, ENSG00000255513, ENSG00000242602, H2AC14, ENSG00000238166, WDR1, FUNDC2, GMFG, POLRMTP1, ARSI, AF107885.2, TPP2,
ST7-AS1, AZGP1P2, LINC00624, PLCG1, ENSG00000226432, TCEA1, AC005774.2, PFKM, SENP3, AC004801.3, ENSG00000257800, AP3B2, FAM133A, ENSG00000260490, RNU1-62P, MYCBP, MIR2276, SLC12A5-AS1, HSPD1P5, ENSG00000236473, LOC105378289, RNA5SP48, HHAT, ENSG00000250853, ST6GALNAC1,
PFKFB3, CTBP1, LINC00690, ENSG00000279423, CYTIP, ENSG00000239263, AL627309.3, ENSG00000225675, ELK1P1, PDE9A, ENSG00000217801, ENSG00000253963, LOC154449, FBN2, LOC389199, CFAP418-AS1, ENSG00000253582, AP000944.1, ENSG00000260910, PTGIS, LCP1, RPUSD3, DGAT1, EXO1, TULP3,
TNFRSF14, NEMP2-DT, GDF15, HYKK, RNU2-39P, BRD3, AC074194.1, ENSG00000253429, ENSG00000225336, ENSG00000276758, LINC01549, GLYATL1, WDR11, ENSG00000172186, XPR1, AP006248.4, AC013565.3, STAP2, AF067845.5, USPL1, PTCD2P1, ZNF263, AL159153.1, HSPA5-DT, HBQ1,
AC011726.2, ENSG00000283208, COX16, CHST1, ENSG00000271598, AC010982.1, CLINT1, RN7SL523P, RHOXF1-AS1, ZNF530, ENSG00000228347, RNF168, ENSG00000279818, AL033384.1, RNF207, LOC124900269, LBX1-AS1, SLC30A8, ENSG00000240800, ZNG1E, ENSG00000235672, CDH7, NRDC, GNA11, RN7SL402P,
LOC107986277, DANT2, ENSG00000270623, AC122710.1, RIPOR1, DUX4L34, UBE2I, AC005837.4, AC007879.4, AC019349.1, HDHD3, MIR6753, LINC01427, EMD, RNA5SP218, GCFC2, HNRNPAB, LOC107984948, CXCL5, SNORA11F, AC021683.1, ENSG00000174680, CREB3L1, ENSG00000237835, PPARGC1B,
ENSG00000235285, NUMA1-AS1, SH3BGRL3, ATOH8, MRM2, EIF4E2, MAP2K4, RARA, BANP, ENSG00000230161, RCHY1, BCKDK, LINC01257, LINC01637, CDH16, EVC, TBX15, LINC00184, FGD2, TTLL4, MRPL55, DOK6, LOC124905068, PRAF2, CENPO,
ARHGAP17, ENSG00000204933, RPL17P4, ENSG00000229228, RPL23, MMP26, SNORD69, LINC00941, PCDHB9, ENSG00000260282, PAK2, AC023043.4, LINC02691, CDK5RAP3, ENSG00000216811, TIGD5, TLE3, RHPN1, MUC20, AC093503.1, DPP3P2, AC092068.2, ENSG00000149443, ENSG00000228252, CD3D,
DDX39A, LINC00908, ENSG00000198738, RPL23AP7, ZDHHC11B, GLRA2, CSNK1G2-AS1, ENSG00000257921, H2BC7, ATF7, ENSG00000234001, AC007333.1, ENSG00000270437, KDM6A, AL391069.1, CTDSPL2, NOS1AP, AC068790.4, ENSG00000278948, MAGEH1, ENSG00000263482, EMSY-DT, ENSG00000196741, SARM1, ENSG00000219806,
ACOXL-AS1, LOC124902596, C21orf91, LINC01993, BEAN1, RNASE11-AS1, RBM44, MIR1291, KCTD21-AS1, FAM234A, GLIPR1, AC044839.2, IGKV3-7, LTBP2, ENSG00000283563, PITPNA, TM4SF1-AS1, ENSG00000249898, USP44, ERC2, ENSG00000254449, ZNF536, KRT5, ENSG00000186047, SGCB,
ENSG00000277035, DBIL5P, CCT6P3, FLYWCH2, KRT18P67, RPL26P4, TEX14BP, RCOR1, LRAT, ATF6B, ENSG00000236044, MIR4326, KIF9, RAPGEF4, ERICH6-AS1, AC008080.2, ENSG00000234699, ATP6V1G1P2, MIR3178, RPS9, RRM2, LOC100419073, ENSG00000233021, ATPAF1, ENSG00000213126,
EVX1, STX7, ENSG00000259699, ENSG00000267653, GALNT16, ENSG00000270957, LINC02864, AC112512.1, DRICH1, POLR1B, ENSG00000261714, ENSG00000230789, VSTM2A-OT1, SART3, B4GALNT2, DDIT3, S100A1, CDC5L, ENSG00000215467, C6orf136, EPOR, RNU6-1299P, KHNYN, TMEM51-AS1, ENSG00000219314,
GAR1-DT, MTND1P2, C1orf56, LINC00879, CDC7, POLR3H, ENSG00000236596, BCORP1, KCNH4, ENSG00000226522, BRD7P7, SURF4, PAQR3, ENSG00000279720, NDUFB4P10, ECSIT, EFCAB14, DLGAP4, ENSG00000266397, LOC100506274, ENSG00000225969, LIMD2, CD44, AURKB, FBXO48,
ENSG00000250900, VPS29, AL391988.1, AL355816.2, ENSG00000131885, SNORD53B, AL731575.1, CYP2B7P, AC092431.1, IL27, ENSG00000264148, RSU1P3, ZC3HC1, ITLN2, MLST8, AC084824.5, RPL36P1, ENSG00000226632, PCGF3, CAV2, IGBP1C, AC068831.6, AP001267.4, PDIK1L, ENSG00000227440,
RPL31, FRMD6-AS1, ISCA1, ENSG00000254547, ENSG00000233038, REPS2, CDCA4, PARVG, ENSG00000262587, P4HA2, AC093916.1, MDH2, ENSG00000231170, ENSG00000278217, CLTCL1, FAM184B, ENSG00000253216, MIR759, MIR1276, TRAJ47, HDAC4-AS1, OR11M1P, DAPK2-AS1, ZNF25-DT, ATP8A2,
NFYC, LAMC3, AC145207.7, EEIG2, ENSG00000176268, AC135048.3, BBS7, PACC1, ENSG00000279522, ENSG00000278999, ENSG00000239523, RFT1, TTLL9, AP001266.2, AC004233.3, ENSG00000275328, MIR3978, SNRPN, AGR3, CSGALNACT2-DT, ENSG00000283625, TRMT13, ALKBH6, ENSG00000261680, AC010273.3,
DLEU7-AS1, MT-TS2, AC073655.2, SLC22A15, ENSG00000213120, TCEA2, AC055717.2, TBXT, CUEDC2, ENSG00000242195, PARP15, C9orf72, RAB11FIP1, KLK8, MIR3692, BTF3, ENSG00000225742, ENSG00000232422, MBOAT2, RNU6-597P, UBE2Q2, MRPS6P1, ENSG00000258384, AC005899.7, ENSG00000255401,
ENSG00000186448, CD9, ENSG00000256448, SLC25A23, AC106874.1, ENSG00000262271, ENSG00000272438, SMAD1-AS2, TRAJ22, PIM2, SLC8A3, SMIM12, YTHDF3P1, ATCAY, LOC105376429, RN7SKP61, CLEC20A, RNF146, BHLHE22, LINC00881, DENND2B, TMEM53, ENSG00000253396, ENSG00000236244, ENSG00000267191,
KLHL12, MIR3124, TRIM38, ENSG00000240708, CCDC92B, TRAV4, MT-TS1, HOPX, LRRC40, AP001046.1, DHX9, DERL1, CDH13-AS2, LINC00867, ENSG00000259372, LINC00885, IL6R, ENSG00000249942, ENSG00000231328, RPL7AP74, AC012366.1, ZBTB41, ETS2, ESRRG, ENSG00000232702,
RNU5A-1, PPP1R15A, TTF2, GPM6A, YAP1P1, SNX12, SH2D4B, RN7SL693P, CCKBR, ENSG00000282413, DEGS1, RAP1GDS1, BEST3, ENSG00000235129, AC011815.1, INCA1, ZNF705A, SGSM2, SSTR4, SERTAD3-AS1, ENSG00000282718, ATP6V1E2, ELP1, TTC21B, ENSG00000199319,
ENSG00000249301, FGD5-AS1, CHD6, ENSG00000260007, CCDC188, AL139424.1, CRADD, ENSG00000256557, ENSG00000243095, RN7SKP188, AP001063.1, RNF150, AL133481.1, ENSG00000271612, CDKL1, L3MBTL3, KRT34, ENSG00000223498, UGT2A2, FAM3B, ZNF599, SNORA33, SBNO2, SRSF1, CALCB,
ENSG00000259060, ENSG00000220483, RBM8A, ENSG00000249209, AK1, ENSG00000230026, PPP1R9B, ENSG00000213434, ENSG00000250756, LOC389602, SYNE2, AC084018.2, AL163974.1, AC087752.3, ENSG00000249746, ENSG00000279962, ENSG00000250562, SPICP4, ENSG00000257883, NUP155, RIBC1, NEXN-AS1, AC073530.1, LOC105371597, PDGFRL,
AC034198.2, ENSG00000282502, IFNB1, NXT2, PET100, AP001029.1, AC018731.1, ENSG00000225275, MAGOHB, LOC110467523, ENSG00000248613, ALPK1, ENSG00000254792, RPL18AP16, PSMB5, ULK4, ANKRD63, SPRED1, AC002553.1, TMEM184C, HOXA5, RN7SL229P, SORD2P, LINC01750, ATP6V1FP2,
RAPSN, IGBP1, POP7, RRAGD, PI15, WDR19, DTWD2, CARD9, ENSG00000279472, LOC100506271, SETBP1-DT, ENSG00000255409, ENSG00000189089, NIP7, MIR5685, HSD17B3-AS1, FUCA1, AC010536.2, FAM237A, MFAP1, LINC01973, PRKCSH, NUP42, CSRNP2, RNU105C,
CATSPER4, ENSG00000226779, RPS4XP15, ENSG00000248727, FAM86DP, AC009095.1, SLC60A2, SLFN11, ASCC2, CNN2, RN7SKP80, AL157938.2, POLQ, RPL39, UTY, AC010997.2, AC098484.2, LUZP2, ANXA8, ENSG00000145391, SPC24, KCNT1, RNU7-174P, M6PR, ITPKB-IT1,
CDC20P1, LOC124900557, FAM110A, AL596094.1, MROH2A, ENSG00000259425, BCL2, MIR136, SENP5, MYMX, CCDC88C, ARL15, AC093752.3, OAZ2, ENSG00000226419, ENSG00000249055, ENSG00000272381, PDE4D, SLC66A2P1, KLHL2, TM4SF5, PLEK, SLITRK1, FBXO43, MSC-AS1,
LRRC58, ENSG00000258469, RPL32P27, AL645941.3, BRD9, PDCD1LG2, ENSG00000225981, DOCK6, RWDD2B, KDM4C, ENSG00000277466, ENSG00000241462, GRIN1, AC068196.1, OPN3, LINC02582, SNORA17A, MARCHF10-AS1, L29074.1, MIS18BP1, ITFG1, ENSG00000224839, HEATR5A-DT, RNU6-2, ADGRF1,
ENSG00000224563, IGFBP5, C5orf15, MAOB, TDRD5, SNORD9, LINC02487, NDUFB4, COG1, MIR148B, STX5-DT, AC131971.1, HGS, CTXND1, ENSG00000213159, DNM1P47, MBOAT1, CD44-DT, LOC124900430, AC016885.2, ENSG00000278531, ENSG00000275827, RPSAP62, UCP3, FGFR2,
PHF3, TNFAIP2, LHX5, ENSG00000270652, LINC02901, TAPT1, FAM168A, LOC124906379, ARHGAP45, TDP1, ZNF460, LOC102724877, AC092667.1, SYTL3, GPD1, PDCD2P1, AC004870.4, TRABD2B, ENSG00000239614, ENSG00000263460, LINC01069, ENSG00000236382, ZEB1-AS1, TXN2, ENSG00000219553,
KRTAP17-1, NNMT, ZNF679, OAS2, ENSG00000235069, F2, EGR4, CTAGE7P, ENSG00000225558, ENSG00000283151, ENSG00000244295, TENM4, LOC112268176, IQCK, RPS15AP19, AC079790.1, MLX, ADAMTS9, ADISSP, PTPN5, ENSG00000224172, LOC124902108, ZNF181, CATSPERB, AC083836.1,
DPPA3P6, MIB2, METTL4, AC064834.1, RNU7-54P, ENSG00000231184, KRTAP9-2, ENSG00000236894, ENSG00000276675, JTB-DT, LENG8-AS1, LOC102724594, LOC101928188, SLC23A2, PLPPR5-AS1, H3P30, RARB, RNASET2, FOLR3, ENSG00000279271, GNG10, TRPC1, MIR9-3HG, DAB1, SNHG1,
SSH3, CDR2, THAP3P1, ENSG00000258968, ENSG00000228918, TSC2, BCS1L, TMEM135, ZFP64, STK38L, ENSG00000225478, ABTB3, AC114808.2, AL136295.2, PRKAR1A, SNORD105, ENSG00000268997, ENSG00000267797, ADAM3A, MAMLD1, VWA5B2, PRR16, RNU6-893P, MRPS31P5, RPS3AP26,
CEP89, ANXA3, LINC01101, ENSG00000278026, LOC101928618, SDHAP4, MTCO1P25, ENSG00000245322, PTGES3L-AARSD1, ZNF550, AL355490.2, PRPS1L1, MIR4705, LINC00620, LINC02747, ENSG00000213080, FMC1, ENSG00000280991, SAP30L-AS1, LINC00911, AL121944.1, ERGIC1, ENSG00000231100, ENSG00000280288, LINC02897,
ENSG00000237349, ISL1, CASP7, RNU6-1149P, ALMS1P1, S100A2, DRAM1, AC018680.1, CIMAP1A, ENSG00000215765, FANCG, DLG3-AS1, LHX2, PIK3R5, AL136181.1, SCIRT, PPP1R3A, MIR206, AVEN, SFRP2, RAB4B, SERP1, RNU6-155P, CCDC39-AS1, DNAJB6P8,
MIR3155A, BANF1, AL365356.1, DDX5, PRDM5, GET1, NINJ2-AS1, ENSG00000234534, RFK, ENSG00000242960, AL034428.1, ENSG00000257668, ENSG00000253385, RN7SL403P, PSMC1, HDAC11-AS1, ENSG00000069712, ATPAF2, ENSG00000260413, PRKG1, AK8, CSNK1G1, ENSG00000256966, GLYATL2, MYRF-AS1,
ENSG00000269711, APOBEC3F, LINC02169, CD55, FPGT, LOC124900265, ENSG00000274214, RSPO3, TTC39C, INTS5, DUSP23, CYP4F8, RAMAC, SLC68A2P, BRD2, PDCD7, PTPRU, ZNF286A, ENSG00000253346, BHMT2, CADPS, ENSG00000272259, ENSG00000249069, AL513211.1, PANX1,
GTPBP8, TLR3, ENSG00000280453, FGF14, SPIN1, LOC105372068, VPS51, CCNQ, RCC2, AL604028.1, HMGCS2, LINC01396, RADX, CTDSP1, SEC24C, NPM2, CRIP1, SERP2, DACH2, ENSG00000213201, MFSD8, AC107980.1, EIF3LP3, PHYH, SNAP23,
ENSG00000261606, RN7SL472P, ENSG00000264874, FSTL1, ENSG00000259722, SMARCE1, AC006547.3, AL359232.1, AC022364.1, RFKP2, MICALL1, IL2RA, ENSG00000254633, CTDSP2, RN7SL160P, ENSG00000256176, RICTOR, AP000350.5, DHRS2, SVBP, SRI, SLC6A13, LOC105379109, AC005759.1, MIR4727,
ACY1, DHX16, ENSG00000278905, PGP, AL139287.1, LINC01409, AGTR1, GSPT1, PKHD1, CRTC2, NARS2, RN7SL666P, ZNF615, PKD1, ENSG00000249013, SMARCAD1, RN7SL657P, IFT122, AC009113.2, TMEM40, C12orf43, AC114912.1, SHPRH, SEH1L, ZNF559-ZNF177,
TTC1, VIM-AS1, FAM107A, SLC25A25, RPSAP43, CLSTN3, LINC01739, ENSG00000267656, NLRP4, AOC3, MGAT3, ENSG00000224620, AL138762.1, LRP10, ENSG00000251279, ENSG00000283312, AC009041.1, ENSG00000249283, ENSG00000283328, TAS2R5, ANKRD11-AS2, ENSG00000251844, MAPK8IP1, HS3ST3A1, UNK,
PRSS38, ENSG00000234496, ITFG2, C13orf46, AC037459.3, SHISA2, SLC9A9, OAT, PHB1P17, COL18A1, LOC105374989, COL11A2, ENSG00000237259, RHOC, MCM9, PITPNM2-AS1, ENSG00000269119, GTF2IP4, ENSG00000233070, SPINT3, RAD51C, LOC124903372, RNF152, POLR2J, ENSG00000231304,
ANKRD26P4, CKS1B, ENSG00000230338, ENSG00000257289, FAM219B, AC018695.4, RBM14, ENSG00000259109, ENSG00000199420, AC005225.3, ILRUN, ENSG00000264845, THBS4-AS1, DCAF10, AIRIM, RNU6-1119P, LINC01168, ENSG00000227201, IGHV1-67, ENSG00000236255, KLHL30, RSRP1, MTCL1, STK4-DT, AC018730.1,
IGHV1-2, SCARA3, ULK3, POLR1H, TMEM168, FGFR3P6, ANKFY1, SNTG2, PRAM1, LOC124900559, KCNK13, LOC100420775, ARHGEF28, AL109954.2, TMEM120A, SNURF, ENSG00000270282, ENSG00000254363, LANCL2, MIR4519, SNORD99, RNU4-20P, AGAP11, FOXI3, AL606970.1,
ENSG00000232187, SERINC4, MED7, LOC105371734, MIR4323, RUNDC3B, GRK4, TSACC, KAZN, LOC105377261, AL390254.1, CETN3, ENSG00000178082, AC104117.3, FGF14-AS2, RGPD8, ENSG00000223605, CPA1, ERICH6B, AC009118.2, MBOAT7, AL451067.1, AC009055.2, SLC13A2, LINC00906,
KIR2DS4, CBFA2T3, PTPRCAP, CABCOCO1, AC087749.2, RNU2-24P, ENSG00000255174, LINC00297, ABCC1, LOC105370185, CHMP4A, ZNF667, NRARP, ACTG1, PCGF1, ENSG00000260157, RN7SKP226, SENCR, AC010271.2, ENSG00000238065, ENSG00000214460, IPMK, ENSG00000244479, AL596202.1, ENSG00000270382,
FAM171A2, ENSG00000240459, PIP4K2A, ENSG00000260101, DLG5, ENSG00000229979, ENSG00000240427, FRMD7, FRMD5, CFAP251, MIR4685, INTS4P1, H4C8, RPLP1, SMG9, BCL6, LOC105370645, PCBP2P3, COL4A4, RN7SL371P, ENSG00000223797, ENSG00000251249, ENSG00000227586, LOC100287148, ENSG00000242992,
MOCOS, ENSG00000269680, UPF2, CIB2, PYROXD1, ELOBP2, AP007216.1, KIAA0513, AC022784.6, AC092590.1, NAT1, SETX, AFF2, AC008250.2, AP2A1, VSIR, BRDT, ENSG00000246334, AC068789.1, AP005210.1, LOC101929227, NDE1, AL390066.1, ENSG00000257718, LCAT,
PITPNC1, GDI2, PRIM1, MTHFSD, SCARNA16, SLC29A2, SATB2, AC008738.6, OR2H1, TCAP, PMF1, ENSG00000255642, RNU6-953P, HSDL1, CENPBD1P, TGFB3, AL445307.1, PXDC1, MIR4755, AL354811.1, PTF1A, F11R, Z99755.2, HEYL, ENSG00000243479,
URAD, SPINK6, LOC100130357, DEFB121, GXYLT1, GCAWKR, METTL22, GIMAP3P, AC012368.1, AC136443.3, MIR548AU, RPS7P6, ZNF674, ENSG00000233871, RPL15, ARHGEF33, RPS20P29, ENSG00000214178, DPCD, ZFP14, MRPL42P6, TAS1R1, GOSR1, RPL34P18, RN7SL32P,
ENSG00000261759, ENSG00000235581, FHAD1, NRBF2, AC010538.1, FN3K, EPM2AIP1, CWC22, CNOT4, CYBC1, GNG13, AC068389.1, POFUT4, ACBD5, ENSG00000271581, FGF19, ENSG00000258038, ENSG00000259707, AC005180.1, ENSG00000255666, ATP10A, MIR548XHG, ENSG00000249266, AL160411.1, CPVL-AS1,
SLFN12L, CDK2, LOC124902828, CDC42SE1, ENSG00000233723, H2AC6, MEIOB, RNF216-IT1, POLR3G, ENSG00000260892, AC090409.1, ANKEF1, SLC16A10, ENSG00000236527, NBPF14, QDPR, ENSG00000253660, ENSG00000279401, ENSG00000235681, DNAJC19P2, LRP3, XPA, ENSG00000280308, AL135818.1, AC055736.1,
ARHGAP32, CCDC40, SNORD12, PRB4, MORF4L2, LINC01647, TRHDE, NUCB1, AC009403.2, U2AF1L4, RPL23AP92, TRAJ41, ENSG00000253884, LOC105372253, FGG, UGT1A4, TFAP2C, SHLD1, ENSG00000259570, LOC107985532, NCOR2, LINC00574, LY6G6D, UGT1A1, ENSG00000257666,
AC145285.2, TTC16, AC009063.1, PPP1R2B, MTCO2P4, PDE11A-AS1, XYLT2, UBXN2B, RNU4ATAC17P, MIR548AK, RNF224, AC092720.1, RPS18P12, HMGB1P35, ENSG00000256591, CYLC2, ENSG00000283679, MIR124-2HG, ENSG00000270098, AL080317.1, STAT5B, EEF1GP7, NHS, LCN9, ROR1,
SNORD63, LMTK1, WWP1, VESTAR, ZNF268, ZSCAN9, DPP10, ZMIZ1, SNORD61, AC009276.1, ENSG00000283451, ZBTB8B, LINC01090, KLHL8, MICF, MIR7159, PSMB10, NXPH4, ZNF148, PRR5, MIR146B, ARPP19, LOC105369187, BRME1, B4GALNT2P1,
RPL32P4, Z82217.1, RASA2, H2BC6, ENSG00000274977, RNU6-806P, ATOSB, LOC105370061, AL133268.3, AC010320.3, ENSG00000226013, AL356740.3, ENSG00000267014, RN7SL827P, BRCC3P1, KRTAP4-9, ENSG00000248685, ENSG00000258626, MIR5194, TTC9C, RNU6-823P, ATP5F1C, RPS2P33, ENSG00000233524, GUF1,
INGX, ALDH3B2, ENSG00000234629, AXDND1, GLI3, BAHD1, C1QC, EBP, ENSG00000256825, LINC02851, LHX1, ENSG00000175170, CCL4, RBL1, RPS13P8, AC012435.3, RN7SL831P, ENSG00000264138, ENSG00000253887, ENY2, NEMF, KIAA1549L, DBIL5P2, LCNL1, GASK1B,
ENSG00000260239, AOC4P, CBR4, RNU6-160P, MPHOSPH10P1, ENSG00000260806, FXYD5, CGRRF1, PLA2G12A, ENSG00000237026, FAM47E-STBD1, CAPN14, PIP5K1B, TESK2, EXOSC9, ENSG00000270371, AC069213.1, GTF2IP1, OR5P4P, ENSG00000260170, ZNF254, JUP, IGHD1-14, ANO3, ALG1,
RNU2-7P, PGS1, RBPMS2, RBPMS-AS1, PALM2, ENSG00000253618, EOGT, UMLILO, ENSG00000261487, HACD1, AC138932.2, AL390778.2, TMEM150C, SCP2, LINC01108, CCDC34, SNRPC, RPL10P8, AC108472.1, PRKAR1B, ENSG00000228261, IFT22, AC127526.1, KCNH5, LINC01886,
ENSG00000213964, EPB41L4A, TUBAP14, ENSG00000269419, NR2F2, MIR1285-2, RNU4-2, KLHL11, POU6F2, IQCJ, STX16, ENSG00000257569, RAP1GAP2, WDR55, DCXR-DT, COLQ, LASP1, SARAF, AC060766.6, LOC105372524, PHC3, SUMO2P16, IQSEC1, SLC10A1, LOC107986777,
AL357078.1, S100A9, ENSG00000226912, KCNAB1, GRM6, MIRLET7I, ENSG00000250076, HCRTR1, SPMIP8, FOXF2-DT, ENSG00000250156, CCDC61, SH2D7, LOC105376588, ADAM32, ENSG00000251604, STARD8, AC138466.3, ENSG00000224063, SPNS1, AC007728.3, EIF1AX, THYN1, MPC2, ADAP1,
YARS2, GIGYF2, KLK1, TRPT1, ZNF823, FNTA, HTR1B, MYRF, KIR2DP1, MIR103B2, ANKRD16, TIFA, PLP2, INO80B, TMEM183AP1, CACNB1, IGFL2-AS1, HLA-B, ENSG00000267490, SOCS2-AS1, NOCT, SUCLA2P2, RNU6-917P, MIR7974, MIR3926-2,
PPP1R1AP1, ANKRD31, ACTR2, LINC01093, TM9SF3, CD68, RTKN2, ENSG00000213761, ENSG00000215909, RPS5P5, MS4A13, LINC01210, LINC01231, ADCY4, MMP7, HSPBP1, ENSG00000105694, LINC02454, ANAPC15P2, DNAJC8, AJM1, PRDM4, KRT18P29, SMC1A, TCP11L2,
RNU6-1177P, ENSG00000256552, CYBA, RNU2-46P, RHOV, RBM5, ZBTB20-AS5, SLC35A5, IZUMO2, RNU7-18P, KPNA2, ENSG00000251229, ENSG00000280380, KIR2DL3, CLDN14-AS1, RBM23, THAP2, CACNA1E, CCDC90B, AC004054.1, ACSL4, ENSG00000225371, ENSG00000229530, MAD2L1BP, NEK3,
CCT6B, ENSG00000231299, ASCL5, CLASP1, BIVM, ITIH5, ENSG00000269646, SLC7A3, FARP1-AS1, PRSS46P, LRRC18, ENSG00000274835, U2AF1, LINC02983, RAB11FIP3, DNAJC4, ENSG00000258805, RIPOR3-AS1, WDR48, MTSS2, SLC3A1, ENSG00000118976, RPS2P29, TIMM23, ENSG00000239254,
MCM4, RNU7-115P, EIF4B, CIROZ, AC009852.1, SYNCRIP, MYO1H, CSRP1, ZNF818P, ENSG00000278193, CD81, LINC01331, FBXO8, LOC100421646, RBM22, IL18RAP, RPS4XP10, RNU7-102P, MUCL3, ENSG00000235189, ENSG00000227205, AGA, TRAF3IP2-AS1, SMAD9, MOB1B,
BAG1, ENSG00000275666, KIF2A, RAB21, ARB2A, EIF4E1B, AC010319.5, ZNF256, CRYBA1, CCDC191, CSDE1, RASSF1, MIR3646, PRDM8-AS1, RNU6-553P, LINC01003, LINC01572, SAXO3, ENSG00000248126, TOX4, AC136475.3, RNF25, NSRP1, AC011933.2, SCAMP2,
ENSG00000234122, GPATCH2L, ENSG00000237863, THEM6, ENSG00000250202, RNU6-1099P, NBPF25P, RPL5P14, ENSG00000266673, RNU1-146P, ZNF250, ZNRF1, ENSG00000259929, AL512625.2, RHAG, ENSG00000231208, SETD6, LOC402192, SEMA3G, AL121902.1, TMC8, ENSG00000241353, MARVELD2, RTP1, TEN1-CDK3,
ALKBH2, MAN2B2, KRT86, ENSG00000241529, RN7SL382P, ENSG00000234907, GLT1D1, RN7SL340P, USP46, ENSG00000272387, AC145285.3, MAGIX, SYT9, CRB2, HMHB1, CDS1, F13B, AC082651.4, CDC42EP1, FAM111A, SMC1B, ENSG00000224273, ENSG00000231933, PGM3, AC004466.2,
ENSG00000230690, AL157871.5, MOGAT1, AP006295.1, AC092811.1, ENSG00000279956, PCNX4-DT, PICK1, ENSG00000232370, ENSG00000258813, RPL35AP30, KIF26A, LINC00339, USP40, RNY4P6, AC024560.1, SETDB1, ENSG00000177261, RPLP1P9, ENSG00000276923, ENSG00000250568, LINC01128, DRC9, AL355578.1, SPACA3,
SPATS2L, RNU6-106P, ZNF419, TRBV2, RHOT1, BCL2L1-AS1, SLCO5A1-AS1, AC012358.3, PCDHAC1, UCHL3, KCNH7, AL662844.4, ENSG00000228044, ENSG00000277108, CERS6-AS1, TRAPPC11, LAMC1, MIR4634, AC093752.2, WBP4, LINC02541, TFF1, ENSG00000227370, ICE1, ENSG00000223993,
MIR554, TRAV40, TRMT61A, OBI1-AS1, ERP44, ENSG00000229910, ZNF619, NAA30, DNTTIP2, MIR6747, TGFB1, BTBD17, PON3, RN7SKP241, CSH1, ENSG00000281112, SPRY4, AL096828.3, ENSG00000249956, RN7SL203P, PNPLA2, MRPS21, ENSG00000233483, MIR1206, PRLR,
AFP, ENSG00000259228, SLC9D1, ENSG00000255311, MIR4663, ENSG00000260498, AC100786.2, LOC124906209, PLPPR1, THOC2, PCDH10-DT, MIR1273C, EXTL2, RN7SL408P, CRABP2, ENSG00000231310, MX2, ENSG00000249312, CD46P1, RN7SL266P, PROCR, NOSIP, GABRA4, PRKD3, HOXD10,
DBX2, DMC1, CDC37L1-DT, LOC105373525, RNU6ATAC31P, ENSG00000270252, TOB1-AS1, CCNK, ZSCAN16-AS1, AC069366.2, GRID1, AC009812.3, AC011747.2, EPC1-AS1, TIGD3, YPEL5, ENSG00000279940, ZNF816, APOBEC3G, MTCO1P23, AC239799.1, ENSG00000258529, SLC9A4, ITSN2, SNHG7,
ENSG00000274769, ENSG00000241095, ENSG00000255074, FOXL2NB, MIA2, RNA5SP334, ENSG00000238042, NDFIP2-AS1, ENSG00000230570, ZP1, FASTKD5, PHYHIP, PLIN2, ENSG00000260212, GINS1, GPI, CLDN4, MAPK14, AP001469.3, GSR, MYO5C, DPYS, CCRL2, AEBP2, BAIAP2,
RNVU1-6, LINC01192, MAST2, RNA5SP49, ENSG00000280098, RNU6-970P, PLEC, CIZ1, HMGN3, CDO1, AC092338.1, ENSG00000233487, SKIC2, ENSG00000258179, ENSG00000256248, GPBAR1, HMGB1P36, ENSG00000283249, RAPGEF4-AS1, CCDC87, ENSG00000251187, FFAR2, ZNF776, RN7SL272P, BTNL12P,
ENSG00000236807, IP6K2, HK2-DT, RNGTT, GPR137B, MRPL57P3, LOC124901506, ENSG00000255872, AC027796.1, ZSWIM8, IL19, ANKRD19P, FAM133EP, CDC45, FAM217A, ANKS1B, DDAH2, RN7SL653P, SIAH3, PRDM11, GLRX2, AL139118.1, COQ10A, ITIH4, ENSG00000283064,
SUSD5, TOLLIP, CD48, ENSG00000226445, DCAF1, RN7SL150P, AC064836.3, ASS1P14, PPP1R35-AS1, ENSG00000197912, AC105046.1, LRRC3B, NFKBID, RPL36P19, SLC9A7P1, ENSG00000234961, RNU5E-4P, ENSG00000261002, TSC22D1, TCERG1P2, PSEN2, ERICH3, IDH3B, ENSG00000230955, AMZ2P2,
C2CD5, DNAH9, ENSG00000258957, PDE7B, NDUFAF8, KRTAP4-8, SCAND3-AS1, ENSG00000218180, MRPS11, SMIM47, ENSG00000274269, AL358332.1, ENSG00000278973, RN7SKP122, AJ006995.1, ENSG00000224126, GTF2E1, NEK1, ENSG00000225027, DNAAF4, MAGEB6, AC025280.1, ARL4D, STARD5, LOC101929698
